Organism: Canis lupus familiaris
Source: Gene Ontology annotations
Aspect: biological process
Evidence codes: IBA biological aspect of ancestor; IEA electronic annotation; ISS sequence or structural similarity

Genes annotated directly (3):
- CD34 (CD34 molecule): involved in, IEA
- CGAS (cyclic GMP-AMP synthase): involved in, IBA; IEA
- PDGFB (platelet derived growth factor subunit B): involved in, ISS

GO term: paracrine signaling
The transfer of information from one cell to another, where the signal travels from the signal-producing cell to the receiving cell by passive diffusion or bulk flow in intercellular fluid. The signaling cell and the receiving cell are usually in the vicinity of each other.
Identifier: GO:0038001
Synonyms: paracrine signalling
Parent terms: is a cell-cell signaling
